Relations of Homo sapiens IGFBP5 in MSigDB transcription factor motif sets, through Pathway Commons

IGFBP5 has its expression controlled by CEBPA; CEBPB; GATA1; GATA6; HSF1; HSF2; LMO2; MYOD1; PAX4; RREB1; SMAD1; TCF3; ZEB1.